GO term: progesterone biosynthetic process
Species: Mus musculus
Database: Gene Ontology annotations
Description: The chemical reactions and pathways resulting in the formation of progesterone, a steroid hormone produced in the ovary which prepares and maintains the uterus for pregnancy. Also found in plants.
Identifier: GO:0006701
Synonyms: progesterone anabolism; progesterone biosynthesis; progesterone formation; progesterone synthesis
Parent terms: is a C21-steroid hormone biosynthetic process; is a ketone biosynthetic process; is a progesterone metabolic process; is a olefinic compound biosynthetic process
Aspect: biological process
Evidence codes: IMP mutant phenotype; ISO sequence orthology

Genes annotated directly (2):
- Scp2 (sterol carrier protein 2, liver): involved in, ISO
- Stard3 (StAR related lipid transfer domain containing 3): acts upstream of or within, IMP (occurs in fibroblast) PMID:14963026
